LINC02844
Homo sapiens, Enrichr library lncHUB lncRNA Co-Expression

Set type: genes whose expression correlates most with the named gene across public RNA-seq samples
Resource: https://amp.pharm.mssm.edu/lnchub/

Genes (100):
- H1-2 (H1.2 linker histone, cluster member)
- GOLGA6D (golgin A6 family member D)
- SLC35G5 (solute carrier family 35 member G5)
- NFILZ (NFIL3 like basic leucine zipper)
- OR4K2 (olfactory receptor family 4 subfamily K member 2)
- MEAF6 (MYST/Esa1 associated factor 6)
- TMEM254 (transmembrane protein 254)
- PAOX (polyamine oxidase)
- GOLGA6B (golgin A6 family member B)
- KLK4 (kallikrein related peptidase 4)
- SLC35G3 (solute carrier family 35 member G3)
- TMPRSS2 (transmembrane serine protease 2)
- TRPM4 (transient receptor potential cation channel subfamily M member 4)
- FAM3B (FAM3 metabolism regulating signaling molecule B)
- GLRX2 (glutaredoxin 2)
- GOLGA6C (golgin A6 family member C)
- GRHL2 (grainyhead like transcription factor 2)
- TRPM8 (transient receptor potential cation channel subfamily M member 8)
- ALCAM (activated leukocyte cell adhesion molecule)
- PRAC2 (PRAC2 small nuclear protein)
- C16orf78 (chromosome 16 open reading frame 78)
- SPINK8 (serine peptidase inhibitor Kazal type 8 (putative))
- GJD4 (gap junction protein delta 4)
- MON1B (MON1 vesicular trafficking associated B)
- SEMA3D (semaphorin 3D)
- OR2B3 (olfactory receptor family 2 subfamily B member 3)
- ABCC4 (ATP binding cassette subfamily C member 4 (PEL blood group))
- H4C8 (H4 clustered histone 8)
- FAM174B (family with sequence similarity 174 member B)
- BANK1 (B cell scaffold protein with ankyrin repeats 1)
- CERS4 (ceramide synthase 4)
- DEFB118 (defensin beta 118)
- CST8 (cystatin 8)
- GLYATL2 (glycine-N-acyltransferase like 2)
- LENG9 (leukocyte receptor cluster member 9)
- HOXB13 (homeobox B13)
- ZNF613 (zinc finger protein 613)
- DCAF6 (DDB1 and CUL4 associated factor 6)
- TPD52 (tumor protein D52)
- NAALADL2 (N-acetylated alpha-linked acidic dipeptidase like 2)
- DAOA (D-amino acid oxidase activator)
- PRR16 (proline rich 16)
- ZNF350 (zinc finger protein 350)
- SERP1 (stress associated endoplasmic reticulum protein 1)
- SEPTIN12 (septin 12)
- OR9Q1 (olfactory receptor family 9 subfamily Q member 1)
- SLC35G4 (solute carrier family 35 member G4)
- GOLGA8F (golgin A8 family member F)
- HSD17B4 (hydroxysteroid 17-beta dehydrogenase 4)
- DEPDC4 (DEP domain containing 4)
- CRAT (carnitine O-acetyltransferase)
- PPP3CA (protein phosphatase 3 catalytic subunit alpha)
- SMS (spermine synthase)
- DHRS7 (dehydrogenase/reductase 7)
- WFDC6 (WAP four-disulfide core domain 6)
- PROP1 (PROP paired-like homeobox 1)
- TEX51 (testis expressed 51)
- TEX54 (testis expressed 54)
- FAM221B (family with sequence similarity 221 member B)
- CAMKK2 (calcium/calmodulin dependent protein kinase kinase 2)
- AZGP1 (alpha-2-glycoprotein 1, zinc-binding)
- DAND5 (DAN domain BMP antagonist family member 5)
- STEAP2 (STEAP2 metalloreductase)
- CREB3L4 (cAMP responsive element binding protein 3 like 4)
- SLC4A4 (solute carrier family 4 member 4)
- PDLIM5 (PDZ and LIM domain 5)
- PEX11A (peroxisomal biogenesis factor 11 alpha)
- TRIM36 (tripartite motif containing 36)
- GOLGA8G (golgin A8 family member G)
- AR (androgen receptor)
- ALOX15B (arachidonate 15-lipoxygenase type B)
- GOLGA6A (golgin A6 family member A)
- FOXA1 (forkhead box A1)
- PRSS37 (serine protease 37)
- STEAP1 (STEAP family member 1)
- SLC19A4P (solute carrier family 19 member 4, pseudogene)
- SORD (sorbitol dehydrogenase)
- TAAR5 (trace amine associated receptor 5)
- HLCS (holocarboxylase synthetase)
- H2AJ (H2A.J histone)
- PTPRQ (protein tyrosine phosphatase receptor type Q)
- LYPD4 (LY6/PLAUR domain containing 4)
- MPV17L (MPV17 mitochondrial inner membrane protein like)
- YIPF1 (Yip1 domain family member 1)
- DKKL1 (dickkopf like acrosomal protein 1)
- TRPV6 (transient receptor potential cation channel subfamily V member 6)
- CYLC2 (cylicin 2)
- TMEM210 (transmembrane protein 210)
- MPC2 (mitochondrial pyruvate carrier 2)
- SPATA3 (spermatogenesis associated 3)
- NEDD4L (NEDD4 like E3 ubiquitin protein ligase)
- ARHGEF26 (Rho guanine nucleotide exchange factor 26)
- OR5W2 (olfactory receptor family 5 subfamily W member 2)
- GGTLC2 (gamma-glutamyltransferase light chain 2)
- TMEM225 (transmembrane protein 225)
- NANS (N-acetylneuraminate synthase)
- SLC49A3 (solute carrier family 49 member 3)
- SPDEF (SAM pointed domain containing ETS transcription factor)
- ABCC12 (ATP binding cassette subfamily C member 12)
- PPP3R2 (protein phosphatase 3 regulatory subunit B, beta)
